Organism: Canis lupus familiaris
Source: Gene Ontology annotations
Aspect: molecular function
Evidence codes: IBA biological aspect of ancestor; IEA electronic annotation

Genes annotated directly: enables, IEA (8):
DESI2 OTUD5 OTUD7B USP13 USP15 USP36 USP8 YOD1

Genes annotated directly: enables, IEA; IBA (5):
- MINDY4B (MINDY family member 4B)
- MINDY2
- MINDY3
- MINDY1
- MINDY4

GO term: K48-linked deubiquitinase activity
Hydrolysis of a ubiquitin unit from a ubiquitinated protein linked via the Lys48 residue of ubiquitin.
Identifier: GO:1990380
Synonyms: K48-specific deubiquitinase activity; K48-specific deubiquitinating activity; Lys48-specific deubiquitinase activity
Parent terms: is a deubiquitinase activity
